# 3-beta-hydroxysteroid 3-dehydrogenase (NADP+) activity

Organism: Drosophila melanogaster
Source: Gene Ontology annotations
Aspect: molecular function
Evidence codes: IEA electronic annotation; ISS sequence or structural similarity

Catalysis of the reaction: a 3-betahydroxyl sterol + NADP+ = a 3-oxosterol sterol + NADPH + H+.

Genes annotated directly (1):
- Antdh (Antennal dehydrogenase): enables, IEA; ISS

Genes annotated directly: enables, ISS (7):
CG10962, CG3301, CG40485, CG40486, CG8757, CG9150, CG9360

Identifier: GO:0000253
Synonyms: 3-keto sterol reductase activity; 3-keto-steroid reductase activity
Parent terms: is a steroid dehydrogenase activity, acting on the CH-OH group of donors, NAD or NADP as acceptor
